adult WEDd2 lineage neuron
Drosophila melanogaster, Alliance of Genome Resources curated wild-type expression

Any neuron (FBbt:00005106) that is part of some adult (FBbt:00003004) and develops from some neuroblast BAmd2 (FBbt:00100735).

Identifier: FBbt:00050073
Synonyms: adult BAmd2 lineage neuron; adult WEDd2 lineage neuron
Parent terms: is a adult CNS neuron; is a BAmd2 lineage neuron; part of adult WEDd2 lineage clone

Genes expressed here (1):
- Trhn (Tryptophan hydroxylase neuronal): (adult stage, in situ reporter) PMID:27618265
